Anisomys imitator: curated Gene Ontology annotations
Source: UniProt-GOA
Evidence codes: ISS sequence or structural similarity

cytochrome-c oxidase activity (molecular function, GO:0004129)
- MT-CO2 (Cytochrome c oxidase subunit 2): enables, ISS; contributes to, ISS

mitochondrial inner membrane (cellular component, GO:0005743)
- MT-CO2: located in, ISS

respiratory chain complex IV (cellular component, GO:0045277)
- MT-CO2: part of, ISS
